Transcription factor: DMTF1 (cyclin D binding myb like transcription factor 1)
Species: Homo sapiens
Database: ChEA3 tissue library, lymphatic
Content: genes co-expressed with the factor in samples of this tissue

Co-expressed genes (300):
TUT4, ZNF292, CEP135, ZMYM6, ZNF789, MYSM1, MON2, ALG13, ATF7IP, TBCK, COA1, ZNF26, CRYBB2P1, AKAP9, GALR1, BTAF1, ZFC3H1, CTD-2521M24.4, RNPC3, CEP95, RP11-307A17.2, ZNF493, TMEM182, CARF, PNISR,
TCERG1, ZNF37BP, RESF1, STK33, AL590235.1, NAA16, CNTRL, KCNV1, TAMM41, ASB14, SYNRG, CCNT2, RFX3, ZNF549, FAM228B, RP11-393I2.2, VAMP1, NIPBL, KAT7, ASTN2, DPY19L2P2, PCM1, TMC2, SLTM, AGBL2,
ZNF814, OGA, SP100, ICA1L, TRAF5, KIAA1328, KDM4C, ZNF257, PDE7A, ATP8A1, HTN3, BIRC3, CYB5R4, TBC1D32, RP11-386I23.1, CCT6A3P, PPIL6, ZNF141, OLA1P3, RP11-455G16.1, NKTR, POLR2J2, ZNF721, BBIP1, POU5F2,
UGT8, THAP5, CDK5RAP2, CLEC2D, RP11-74M13.4, ZNF92, AC074141.3, ZNF226, ZSCAN30, OR4A14P, TRPM7, CCDC7, CRLF3, LRRTM4, ANKRD12, BRD10, ZC3H8, ZCCHC8, POLG2, ASB3, RBM26, SHPRH, RABGAP1L, CHD9, HNRNPA1P68,
DDHD1, ZNF84, CTC-281F24.3, RPL32P3, SLC14A2, GON4L, MAB21L3, CCDC66, HAUS3, NPAT, LCTL, ST3GAL5, ST8SIA5, KMT2C, PRP4K, SON, UBXN4, RPAP2, HINFP, USF3, ZNF451, NEMF, ZNF236, TMEM131L, GVINP1,
MYO3B, HTR3B, AF111168.1, GRM6, DDX6, FNBP4, ZNF83, AC073333.1, CYSLTR1, CHD2, ZNF594, MIPOL1, TTC17, TCEANC2, ZNF655, RP11-2I17.1, ZNF506, ZDHHC15, RICTOR, ZNF780B, ZNF180, DUSP28, TBC1D8B, PARP11, ARRDC5,
HNRNPA3P15, TMEM67, VPS13B, KRABD5, PHC3, FUT8, TTC34, ZBTB25, STK31, YAF2, MDM4, HSPBAP1, ZCCHC4, TMEM168, SETX, NBR2, SLC16A7, NSRP1P1, ZNF207, ASH1L, XRCC2, RP5-1000K24.2, ZNF667, RBM23, ZNF599,
ZNF224, TMEM156, GS1-124K5.2, SLC13A4, RP11-564A8.8, RP11-147I3.1, DOCK11, CD84, S100PBP, ACSF3, RP11-30L15.4, LLNLF-187D8.1, ZNF430, ZNF136, CCT6A2P, SPDYE16, ABCC10, ZNF382, SLC18A1, C6orf163, ZCCHC7, CLNK, OFD1, LINC02210, ZNF681,
CEP85L, KRR1P1, RBM25, MTRF1, MGAT4C, N4BP2L2, TTC14, SCAF11, RP11-1016B18.1, CEP295, TRIM38, CBFA2T2, TLK1, PHIP, AC012513.4, RP11-732A19.1, OCLM, TRMT10B, IQCB1, NAPEPLD, CEP192, EMSY, ZKSCAN4, ATP5MGL, SLC7A6,
ZNF432, RGS17P1, ZNF431, THOC2, CA6, ZNF827, USP37, STAG3L2, LHX4, ORC4, ADAMTSL3, FSIP2, SIMC1, KMT2E, METTL21A, CHRM5, IFT80, WDPCP, ZNF445, UNC80, ZNF333, ZFP69B, ATP2B1, SHISA9, EPM2AIP1,
LRCH1, SLC5A5, DIDO1, KPNA5, ZNF585A, DEPDC4, PRSS40A, ATP9B, SMAD2, ZMYM5, SLC25A14, TRA2B, CTD-2206N4.4, FLVCR1, MMS22L, CPSF6, ZNF587, RP11-163E9.2, TFF2, BICRAL, CLDN20, TRIM73, ITSN2, RAB11FIP1P1, NSD3,
MYLK3, CCDC88C, SF3B1, CHP2, SETDB2, DPP8, LUC7L3, INTS6L, SMG1, MTCO1P11, USPL1, KNTC1, ATAD2B, MTBP, ZNF562, ECT2L, CELF5, YWHAQP5, SLF2, TM4SF20, RIC3, TAS2R4, LDHAL6CP, MREG, SAMD9L
